# TBC1D14

Organism: Homo sapiens
Source: miEAA, NPInter mature

microRNAs (22):
- hsa-miR-1244
- hsa-miR-150-3p
- hsa-miR-155-3p
- hsa-miR-199a-3p
- hsa-miR-199b-3p
- hsa-miR-204-5p
- hsa-miR-211-5p
- hsa-miR-3074-3p
- hsa-miR-31-3p
- hsa-miR-3129-5p
- hsa-miR-3157-5p
- hsa-miR-330-3p
- hsa-miR-380-3p
- hsa-miR-500a-3p
- hsa-miR-513c-5p
- hsa-miR-514b-3p
- hsa-miR-543
- hsa-miR-545-3p
- hsa-miR-548f-3p
- hsa-miR-548g-3p
- hsa-miR-570-3p
- hsa-miR-664a-3p
